Organism: Canis lupus familiaris
Source: Gene Ontology annotations
Aspect: biological process
Evidence codes: IEA electronic annotation

Genes annotated directly (3):
- PDXP (pyridoxal phosphatase): involved in, IEA
- RHOB (ras homolog family member B): involved in, IEA
- EGLN1 (egl-9 family hypoxia inducible factor 1): involved in, IEA

Further genes annotated to more specific terms (1):
- PRMT8 (protein arginine methyltransferase 8)

GO term: regulation of modification of postsynaptic structure
Any process that modulates the frequency, rate or extent of modification of postsynaptic structure.
Identifier: GO:0099159
Synonyms: regulation of postsynapse remodelling
Parent terms: is a regulation of modification of synaptic structure
Regulates: regulates modification of postsynaptic structure
Child terms with annotated genes: regulation of modification of postsynaptic actin cytoskeleton (1)
